Gene list: Anthrax
Species: Homo sapiens
Database: Enrichr library Rare Diseases AutoRIF ARCHS4 Predictions
Set type: genes associated with a disease
Resource: https://amp.pharm.mssm.edu/geneshot/

Genes (200):
ABCD1, ACSL1, ADA2, ADAM8, ADGRE2, ADORA2A, ADPRH, AMPD3, ANXA11, AOAH, AP5B1, APOBR, APOL3, AQP9, ARAP1, ARHGAP27, ARHGAP30, ARHGEF2, ARRB2, BCL3, C3AR1, C5AR1, CASP5, CCR1, CCR5,
CCRL2, CD274, CD4, CD40, CD53, CD68, CEBPB, CHMP4B, CHST15, CREG1, CSF1R, CSF2RB, CSK, CTDSP1, CTSH, CTSS, CTSZ, CYBA, CYBB, CYTH1, CYTH4, DHX58, DOCK2, EFHD2, EHBP1L1,
EHD1, ELF4, ELL, EMILIN2, FCER1G, FCGRT, FERMT3, FGR, FMNL1, GBP2, GMIP, GNAI2, GPR132, GPR84, GPSM3, GRAMD1A, GRK2, GRN, HCK, HCLS1, HELZ2, HK3, HLA-A, HLA-B, HLA-E,
ICAM1, IFI30, IFNGR2, IL10RA, IL17RA, IL1RN, IL6R, IRF1, IRF5, IRF7, ISY1-RAB43, ITGAX, KLF13, LAP3, LAPTM5, LCP1, LCP2, LGALS9, LILRA3, LILRA6, LILRB1, LILRB2, LILRB3, LILRB4, LITAF,
LRRC25, LSP1, LYN, MAN2B1, MAPKAPK2, MGAT1, MOB3C, MPEG1, MSC, MX2, MYO1G, MYO9B, NADK, NCF1, NCF1B, NCF1C, NCF2, NCKAP1L, NFKB1, NFKB2, NFKBIE, NINJ1, NOD2, NPL, OAS1,
OAS2, OGFR, OSCAR, PARP10, PARP12, PFKFB3, PIK3AP1, PIK3R5, PILRA, PIM3, PLAUR, PLCB2, PLEKHO1, PLEKHO2, PPM1M, PPP1R18, PRKCD, PSAP, PTAFR, PTPN1, PTPN6, RAB35, RAPGEF1, RASSF5, RELB,
RELT, RHOG, RIN3, RNF19B, RPS6KA1, SBNO2, SECTM1, SH3BP1, SIGLEC1, SIGLEC9, SIRPA, SLAMF7, SLC15A3, SLC2A6, SLC43A2, SMAP2, SPI1, SQOR, SRC, STAT5A, STAT6, STK40, STX11, STXBP2, TAP1,
TBXAS1, TCIRG1, TFEB, TGFB1, THEMIS2, TICAM1, TLR2, TLR8, TMBIM1, TMEM127, TNFAIP2, TNFRSF14, TNFRSF1B, TNIP1, TOM1, TRAF1, TRIM25, TYK2, TYMP, TYROBP, UNC93B1, VASP, VSIR, WAS, ZC3H12A
